Organism: Gallus gallus
Source: Gene Ontology annotations
Aspect: biological process
Evidence codes: IEA electronic annotation

Genes annotated directly (1):
- PVALB (parvalbumin): involved in, IEA

GO term: inhibitory chemical synaptic transmission
Synaptic transmission that results in an inhibitory postsynaptic potential.
Identifier: GO:0098977
Parent terms: is a chemical synaptic transmission
